Organism: Homo sapiens
Source: Enrichr library PFOCR Pathways 2023
Set type: genes read from a pathway figure of a published paper
Resource: https://pfocr.wikipathways.org/

Genes (32):
NDUFA3, NDUFB4B, NDUFA7, NDUFS3, COX7B, NDUFB2, NDUFA8, COX6B1, NDUFA9, CYCS, NDUFB9, SDHB, NDUFV2, PMPCB, ETFB, NDUFS8, NDUFB5, NDUFB4C, NDUFB4, CYC1, C6, NDUFC1, NDUFA5, UQCR11, NDUFB3,
SUCLG1, NDUFA1, NDUFS2, NDUFS4, SDHD, NDUFB8, NDUFC2

Gene set: PMC6526899 F3
Study: PMC6526899
